microRNA set: DH domain binding (GO:0097161)
Species: Rattus norvegicus
Database: miEAA, GO Annotations indirect mature

microRNAs (1):
rno-miR-93-5p
